Organism: Homo sapiens
Source: Harmonizome dataset GO Biological Process Annotations 2023
Set type: biological process
Association: gene-biological process associations from curated gene annotations
Measurement: association by literature curation

Genes (11):
ARF6, CDC50A, MICALL1, NELL1, PACSIN2, RAB35, RCSD1, TOLLIP, VPS35, WASHC2A, WASHC2C

Set: protein localization to endosome
A process in which a protein is transported to, or maintained in, a location within an endosome. (Gene Ontology, GO_0036010)
Link: http://amigo.geneontology.org/amigo/term/GO_0036010
